Organism: Homo sapiens
Source: DSigDB
Evidence: ChEMBL activity

Targets (5):
- CYP1A2 (cytochrome P450 family 1 subfamily A member 2)
- CYP2C19 (cytochrome P450 family 2 subfamily C member 19)
- CYP2D6 (cytochrome P450 family 2 subfamily D member 6 (gene/pseudogene))
- CYP2C9 (cytochrome P450 family 2 subfamily C member 9)
- CYP3A4 (cytochrome P450 family 3 subfamily A member 4)

Compound: Cefobid
